GO term: serine C-palmitoyltransferase activity
Species: Candida albicans SC5314
Database: Gene Ontology annotations
Description: Catalysis of the reaction: L-serine + H+ + palmitoyl-CoA = 3-dehydrosphinganine + CO2 + CoA.
Identifier: GO:0004758
Parent terms: is a C-palmitoyltransferase activity
Aspect: molecular function
Evidence codes: IBA biological aspect of ancestor

Genes annotated directly (2):
- CAALFM_CR08640CA (serine C-palmitoyltransferase): enables, IBA
- LCB2 (serine C-palmitoyltransferase): enables, IBA
